Compound: Flupentixol
Species: Homo sapiens
Database: DSigDB
Evidence: PubChem bioassay activity

Targets (6):
- ATXN2 (ataxin 2): Potency 17.7828 uM; Potency 22.3872 uM
- CBX1 (chromobox 1): Potency 35.4813 uM
- DRD1 (dopamine receptor D1): Potency 0.1122 uM
- STK33 (serine/threonine kinase 33)
- TDP1 (tyrosyl-DNA phosphodiesterase 1): Potency 9.4411 uM
- USP1 (ubiquitin specific peptidase 1): Potency 56.2341 uM
